# telomeric DNA-containing double minutes formation

Organism: Rattus norvegicus
Source: Gene Ontology annotations
Aspect: biological process
Evidence codes: ISO sequence orthology

A telomere maintenance process that results in the formation of small fragments of circular extrachromosomal DNA elements which contain telomeric DNA. It is speculated that telomeric DNA-containing double minutes are formed through a recombination event between the telomere and chromosome-internal TTAGGG-like sequences. Telomeric DNA-containing double minutes appear as two closely positioned dots in metaphase.

Genes annotated directly: involved in, ISO (4):
- Ercc1 (ERCC excision repair 1, endonuclease non-catalytic subunit)
- Ercc4 (ERCC excision repair 4, endonuclease catalytic subunit)
- Xrcc1 (X-ray repair cross complementing 1)
- Xrcc4 (X-ray repair cross complementing 4)

Identifier: GO:0061819
Synonyms: TDMs formation
Parent terms: is a telomere maintenance via recombination
